# HELPER T-LYMPHOCYTE

Organism: Homo sapiens
Source: Enrichr library TISSUES Experimental 2025
Set type: genes or proteins expressed in a tissue or cell type
Resource: https://tissues.jensenlab.org/Search

Genes (1301):
AARS1, AARS2, ABHD17A, ABLIM1, ABRACL, ACAA1, ACADVL, ACAP1, ACD, ACLY, ACTN1, ACTR10, ACTR1B, ACTR2, ACTR3, ADAM10, ADAR, ADCY7, ADD1, ADD3, ADH5, ADPGK, ADSL, AFTPH, AGAP3,
AHNAK, AIMP1, AKAP17A, AKNA, AKR1B1, AKTIP, ALKBH5, ALOX5AP, AMMECR1, AMZ2, ANAPC11, ANAPC5, ANKRD49, ANP32B, ANP32E, ANXA1, ANXA11, ANXA6, ANXA7, AP2A1, AP2M1, AP2S1, APBA2, APEX1, APMAP,
APOL3, APRT, AQP3, ARCN1, ARF1, ARFIP2, ARGLU1, ARHGAP15, ARHGAP25, ARHGAP4, ARHGAP45, ARHGDIB, ARHGEF1, ARHGEF18, ARHGEF3, ARHGEF6, ARL4C, ARL6IP1, ARL6IP4, ARL6IP5, ARL8B, ARMCX6, ARPC2, ARPC3, ARPC5,
ARRB2, ARV1, ASNS, ATF4, ATG2A, ATIC, ATM, ATOSA, ATP1B3, ATP2B4, ATP5F1A, ATP5F1B, ATP5F1D, ATP5F1E, ATP5IF1, ATP5MC2, ATP5MC3, ATP5MF, ATP5MJ, ATP5MK, ATP5PB, ATP5PD, ATP5PF, ATP5PO, ATP6AP2,
ATP6V0C, ATP6V0D1, ATP6V0E1, ATP6V0E2, ATP6V1F, ATP6V1G1, ATRAID, ATXN10, AUP1, B2M, BABAM1, BAG6, BANF1, BBS2, BCL11B, BCLAF1, BEX3, BIN1, BIN2, BIRC2, BIRC6, BLCAP, BRD2, BRD9, BTAF1,
BTBD1, BTG1, BTG2, BTN3A1, BTN3A2, BTN3A3, BUB3, BUD31, BZW1, CAB39, CABIN1, CALM1, CALM2, CALM3, CAMK2N2, CAMLG, CANX, CAP1, CAPN2, CAPNS1, CAPRIN1, CAPRIN2, CAPZB, CARS1, CASC3,
CASP8, CBFB, CBX3, CBX6, CBX7, CCAR1, CCDC73, CCDC85B, CCDC92, CCL5, CCND2, CCND3, CCNG1, CCNL1, CCR7, CCT2, CCT3, CCT4, CCT5, CCT7, CCT8, CD164, CD2, CD247, CD27,
CD2BP2, CD37, CD3D, CD3E, CD44, CD46, CD47, CD48, CD52, CD53, CD6, CD63, CD69, CD7, CD74, CD81, CD8A, CD99, CD99L2, CDC123, CDC16, CDC25B, CDIPT, CDK11A, CDK5RAP3,
CDKN1B, CDV3, CEBPB, CELF1, CELF2, CERKL, CFAP45, CHD1, CHD4, CHMP7, CIAO2B, CIRBP, CLEC1B, CLIC1, CLK4, CLNS1A, CLTC, CMPK1, CMTM6, CNBP, CNDP2, CNOT1, CNOT7, CNRIP1, COLEC11,
COMMD3, COMMD7, COPB1, CORO1A, COTL1, COX4I1, COX5A, COX5B, COX6A1, COX6B1, COX6C, COX7A2, COX7A2L, COX7B, COX8A, COXFA4, CRBN, CREB3L3, CRLF3, CRTC3, CS, CSDE1, CSK, CSNK1G2, CSNK2B,
CSTB, CTBP1, CTDSP1, CTDSP2, CUTA, CWC22, CXCR4, CYB5R3, CYBA, CYBC1, CYCS, CYFIP2, CYLD, CYTH1, CYTIP, DAD1, DARS1, DAZAP2, DDAH2, DDIT3, DDIT4, DDOST, DDX1, DDX17, DDX18,
DDX24, DDX39A, DDX3X, DDX42, DDX46, DDX47, DDX5, DDX54, DDX55, DEK, DENND2D, DENND4B, DENND5A, DENR, DGKA, DGKD, DHX15, DHX16, DHX9, DLGAP3, DNAAF3, DNAJA1, DNAJB1, DNAJC5, DNMT1,
DOCK2, DPP8, DRAM2, DRC2, DSTN, DUSP12, DUSP14, DUSP2, DUT, DYNLL1, DYNLRB1, DYNLT1, DYNLT3, ECHS1, EDF1, EEF1B2, EEF1D, EEF2, EEIG1, EIF1, EIF1B, EIF2S2, EIF2S3B, EIF3A, EIF3CL,
EIF3D, EIF3E, EIF3F, EIF3G, EIF3H, EIF3I, EIF3K, EIF3L, EIF3M, EIF4A1, EIF4A2, EIF4A3, EIF4B, EIF4G2, EIF4H, EIF5, EIF5AL1, ELOB, ELOVL5, EML6, EMP3, ENO1, ENSA, ENTPD4, EPM2AIP1,
ERBIN, ERC2, ERH, ERP29, ESD, ESRRA, ESYT1, ESYT2, EVI2A, EVI2B, EVL, EWSR1, EZR, F8A1, F8A3, FAM107B, FAM111A, FAM117A, FAM120A, FAM156B, FAM193B, FAM32A, FAM50A, FARSB, FAU,
FBL, FBXL5, FBXO7, FBXO9, FCMR, FDFT1, FGD1, FGD3, FIBP, FLNA, FLT3LG, FNBP1, FNBP4, FNIP1, FNTA, FOLR2, FOS, FOXJ2, FOXO1, FTH1, FUBP1, FUNDC1, FUS, FYB1, FYN,
GABARAP, GABARAPL2, GAK, GANAB, GARS1, GATA3, GBP5, GBP7, GCC2, GCH1, GDI1, GDI2, GGACT, GHITM, GIMAP1-GIMAP5, GIMAP2, GIMAP6, GIMAP7, GLG1, GLO1, GLOD4, GLRX5, GMFG, GNAQ, GNB1,
GNG5, GNL1, GNL3, GNLY, GNPAT, GOLGA3, GOLGA7, GOLGA8A, GOLPH3, GPBP1, GPX4, GRK6, GRTP1, GSTK1, GSTO1, GTF2A2, GTF2I, GYPC, GZMA, GZMK, H1-10, H2AC21, H2AZ1, H2AZ2, H3-3B,
H3-5, HADHA, HADHB, HAX1, HCLS1, HDAC1, HDAC7, HECA, HERPUD1, HGS, HIF1A, HINT1, HLA-DRA, HLA-DRB3, HLA-E, HMGB2, HMGN1, HMGN3, HMGN4, HNRNPA2B1, HNRNPA3, HNRNPAB, HNRNPC, HNRNPD, HNRNPDL,
HNRNPH1, HNRNPH2, HNRNPH3, HNRNPK, HNRNPL, HNRNPM, HNRNPR, HNRNPU, HP1BP3, HPCAL1, HSP90AA1, HSP90AB1, HSP90B1, HSPA5, HSPA8, HSPA9, HSPD1, HSPE1, IARS1, IARS2, ICAM2, ICAM3, ICE1, ID2, IDH3B,
IER2, IFFO1, IFI16, IFITM1, IGBP1, IKZF1, IL10RA, IL16, IL18BP, IL2RB, IL2RG, IL32, IL6ST, IL7R, ILF3, IMP4, INKA1, INO80B, INTS10, IQGAP1, IRAK1, IRF1, IRF3, ISCU, ISG15,
ISG20, ITGA5, ITGA6, ITGB1, ITGB2, ITGB7, ITK, ITM2A, ITM2B, ITPKB, IVNS1ABP, JAK1, JOSD1, JTB, JUND, KARS1, KAT6A, KCMF1, KDM3A, KHDC4, KIF20B, KIF23, KIF5B, KLC1, KLF2,
KLF6, KLHDC2, KLRB1, KLRC2, KLRK1, KMT2E, KMT5C, KPNB1, KTN1, LAMP1, LAMTOR1, LAMTOR5, LAPTM5, LARP1, LASP1, LBR, LCK, LCP2, LDHA, LDLRAP1, LEF1, LEMD2, LENG1, LENG8, LEPROTL1,
LIME1, LIMS1, LIMS4, LITAF, LONP1, LONP2, LPXN, LRCH4, LRRC47, LRRC8D, LRRFIP1, LSM3, LSM7, LSP1, LTA4H, LUC7L3, M6PR, MACF1, MACROH2A1, MAEA, MAN2A2, MAN2B2, MAP1LC3B, MAP7D1, MAPRE1,
MARF1, MAT2A, MAT2B, MAX, MBD1, MBNL1, MCCD1, MCL1, MCUB, MEAF6, MED10, MED13, METTL26, METTL9, MIGA2, MKNK2, MKRN1, MKRN2, MLKL, MMADHC, MMS19, MOAP1, MOGAT1, MORF4L1, MORF4L2,
MRFAP1, MRFAP1L1, MRPL14, MRPL3, MRPL41, MRPL57, MRPS18B, MSL1, MSN, MTCH1, MTDH, MTIF3, MTPN, MYBL1, MYC, MYD88, MYH9, MYL12A, MYL12B, MYL6, MYL6B, MYO10, MYO1F, MYRF, N4BP2L2,
NAA16, NAB2, NAE1, NAP1L1, NAP1L4, NARS1, NAXD, NCK2, NCOA4, NDFIP1, NDUFA1, NDUFA12, NDUFAB1, NDUFB1, NDUFB11, NDUFB2, NDUFB4, NDUFB5, NDUFB8, NDUFB9, NDUFC1, NDUFC2, NDUFS2, NDUFS5, NDUFS6,
NDUFV1, NDUFV2, NECAP2, NEDD8, NEK7, NELL2, NFKBIA, NFKBIZ, NGLY1, NGRN, NHERF1, NISCH, NKG7, NKTR, NLRC5, NLRP1, NME2, NMRK1, NOB1, NOL11, NONO, NOP10, NOP2, NOP53, NOSIP,
NOTCH2NLB, NPEPL1, NPM1, NSA2, NSMCE4A, NSRP1, NUCB2, NUP210L, NUP43, NXF1, OAZ1, OCIAD1, OFD1, OGA, OGT, OLA1, OPTN, OSBPL8, P4HB, PABPC4, PAG1, PAGE3, PAPOLA, PARK7, PARP1,
PARP10, PARP8, PBXIP1, PCBP1, PCBP2, PCED1B, PCM1, PCMTD2, PCNP, PDAP1, PDCD10, PDCD4, PDCD6IP, PDIA3, PDZD9, PEBP1, PFDN5, PFKL, PFN1, PGAM4, PGGHG, PGK1, PHB2, PHF1, PHF11,
PI4KA, PIEZO1, PIH1D1, PIK3IP1, PIK3R1, PILRB, PIP4K2A, PITPNB, PITPNM1, PJA2, PJVK, PLAAT4, PLAC8, PLCD3, PLEKHA7, PLP2, PLSCR3, PLTP, PMP22, PMPCB, PNISR, PNN, PNRC1, POGZ, POLR1A,
POLR1D, POLR2B, POLR2E, POLR2G, POLR2L, POMP, PP2D1, PPA1, PPHLN1, PPIB, PPIL3, PPP1CC, PPP1R11, PPP2CA, PPP2R1A, PPP2R5C, PPP6R1, PPP6R3, PPT1, PPWD1, PRAM1, PRDX1, PRICKLE4, PRKACB, PRKAR1A,
PRKCB, PRKCH, PRKCSH, PRKD2, PRPF3, PRPF8, PRR13, PRRC2C, PRXL2B, PSIP1, PSMA1, PSMA3, PSMA4, PSMA6, PSMB1, PSMB10, PSMB3, PSMB4, PSMB6, PSMB7, PSMB8, PSMB9, PSMC1, PSMC5, PSMC6,
PSMD2, PSMD4, PSMD6, PSMD8, PSME1, PSME2, PSMG2, PTDSS1, PTGES3, PTP4A2, PTPN4, PTPN6, PTPRC, PTTG1IP, PUF60, PUM1, PUM2, QARS1, QRICH1, R3HDM4, RAB23, RAB8A, RAC2, RACK1, RAD21,
RAD9A, RAN, RAP1A, RAP1B, RASAL3, RASGRP1, RASGRP2, RASSF3, RBBP7, RBFOX2, RBIS, RBL2, RBM14-RBM4, RBM17, RBM25, RBM38, RBM39, RBM5, RBMS1, RCSD1, REPIN1, RESF1, RETREG3, RETSAT, REXO2,
RFTN1, RGCC, RHOA, RHOF, RHOH, RING1, RIPOR2, RNASE1, RNASEH2A, RNF31, RNF4, RNF44, RNPS1, RO60, ROCK1, ROMO1, RPL10A, RPL11, RPL14, RPL15, RPL18, RPL18A, RPL19, RPL22, RPL23,
RPL27, RPL27A, RPL28, RPL30, RPL32, RPL34, RPL35, RPL35A, RPL36A, RPL36AL, RPL37, RPL37A, RPL39, RPL4, RPL5, RPL6, RPL8, RPL9, RPLP0, RPLP1, RPLP2, RPN2, RPS11, RPS13, RPS14,
RPS15, RPS15A, RPS16, RPS17, RPS18, RPS19, RPS21, RPS23, RPS24, RPS25, RPS26, RPS27A, RPS27L, RPS28, RPS29, RPS3, RPS3A, RPS4X, RPS5, RPS6, RPS6KA1, RPS6KB2, RPS7, RPS8, RPS9,
RSF1, RSL24D1, RSPH10B, RSRC2, RSRP1, RTCB, RTN4, RTN4IP1, RTRAF, RUNX3, RWDD1, S100A10, S100A4, S100A5, S100A9, SAP18, SARAF, SARNP, SARS1, SASH3, SATB1, SCAF11, SCAF8, SCAMP2, SCAMP3,
SCGB1D1, SCYL1, SDCBP, SDR39U1, SEC11A, SEC11C, SEC13, SEC14L2, SEC16A, SEC24C, SEC31A, SEC61B, SEC61G, SEC62, SELENOF, SELENOT, SELENOW, SELL, SELPLG, SEMA4B, SEMA4D, SEPSECS, SEPTIN2, SEPTIN6, SEPTIN7,
SEPTIN9, SERBP1, SERF1A, SERINC1, SERINC3, SERP1, SET, SF1, SF3A1, SF3B1, SF3B2, SF3B5, SF3B6, SFPQ, SFTPA2, SGSM2, SGSM3, SH2D1A, SH3BGRL, SH3BGRL3, SH3BP5, SH3KBP1, SIGIRR, SINHCAF, SKP1,
SLC12A7, SLC20A1, SLC25A18, SLC25A3, SLC25A5, SLC25A6, SLC2A3, SLC35E2B, SLC38A1, SLC38A10, SLC38A2, SLC6A17, SLFN5, SLIRP, SLTM, SMAP2, SMARCA5, SMARCE1, SMIM29, SMPD4, SNRK, SNRNP200, SNRNP48, SNRNP70, SNRPA,
SNRPA1, SNRPB, SNRPD2, SNRPD3, SNRPF, SNRPG, SNU13, SNW1, SNX17, SNX22, SNX32, SOAT2, SOD1, SON, SORL1, SP140L, SPATA9, SPCS1, SPCS2, SPG21, SPG7, SPOCK2, SREK1, SRGN, SRI,
SRMS, SRP14, SRP9, SRPK3, SRRM1, SRRM2, SRRT, SRSF1, SRSF11, SRSF2, SRSF3, SRSF4, SRSF5, SRSF6, SRSF7, SRSF9, SSBP1, SSR1, SSR2, SSR4, SSRP1, ST13, ST6GAL1, STAG2, STAG3,
STARD7, STAT1, STAT4, STAT5B, STK10, STK17A, STK38, STX8, SUB1, SUCLG1, SUGP2, SUGT1, SUMO2, SUN2, SUPT16H, SUSD6, SUZ12, SYF2, SYTL1, TAB2, TAC4, TACC3, TAF15, TAF7, TAGAP,
TAPBP, TARDBP, TARP, TATDN1, TATDN2, TAX1BP1, TBC1D10C, TBC1D4, TBC1D5, TBCA, TBCB, TCEA1, TCF25, TCIRG1, TECPR1, TEDC1, TELO2, TENT4A, TERF2IP, TES, TEX35, TFRC, TGFBR2, TGOLN2, TIAL1,
TIMM8B, TIMMDC1, TKT, TLE5, TMA7, TMBIM6, TMC6, TMED10, TMED2, TMEM123, TMEM14B, TMEM203, TMEM204, TMEM230, TMEM243, TMEM59, TMEM71, TMEM87A, TMSB10, TMSB4X, TNFAIP3, TNFAIP8, TNFRSF14, TNPO1, TOB1,
TOMM20, TOMM40, TOMM7, TPR, TPT1, TRA2B, TRAF3IP3, TRAF5, TRAM1, TRAPPC14, TRAPPC8, TRAT1, TRIB2, TRIM22, TRIM28, TRIM44, TRIP12, TRIR, TSC1, TSC22D3, TTBK1, TTC14, TTC3, TUBA1A, TUBA4A,
TUBB, TUFM, TXNIP, TXNL1, TXNL4A, TYK2, U2AF1, UBA1, UBA2, UBA52, UBB, UBC, UBE2D2, UBE2D3, UBE2E1, UBE2L5, UBE2Q1, UBE2V1, UBE4A, UBL5, UBP1, UBQLN2, UBXN4, UCP2, UFC1,
UGP2, UQCC2, UQCR10, UQCRB, UQCRC1, UQCRFS1, UQCRH, UQCRQ, USP47, USP48, USP7, UXT, VAMP1, VAMP8, VBP1, VDAC2, VIM, VIRMA, VOPP1, VPS28, VPS39, VPS4A, VPS51, VPS52, VTA1,
WDR1, WDR26, WDR45B, WDR55, WDR6, WDR82, WDR83OS, WIPF1, WIPI2, WNT3A, WWP1, XKR8, XPC, XPNPEP3, XPO1, XRCC5, XRCC6, YBX1, YJU2B, YME1L1, YPEL5, YTHDC1, YTHDF1, YWHAB, YWHAQ,
YWHAZ, YY1, ZAP70, ZBED5, ZBTB1, ZC3H11A, ZC3H15, ZC3HAV1, ZCRB1, ZFAND2B, ZFAND5, ZFC3H1, ZFP36, ZFP36L2, ZMAT2, ZMYND11, ZNF146, ZNF207, ZNF266, ZNF28, ZNF692, ZNF706, ZNF768, ZNF786, ZNF91,
ZRANB2
